Organism: Homo sapiens
Source: Enrichr library PFOCR Pathways 2023
Set type: genes read from a pathway figure of a published paper
Resource: https://pfocr.wikipathways.org/

Genes (13):
BAD, BAX, CDK2, HK2, MDM2, MYC, PDK1, PFKFB2, PLP2, PTEN, RPS6, SOX2, TGFA

Set: PMC7402325 F1
Study: PMC7402325
